microRNA: mmu-miR-6362
Species: Mus musculus
Database: DIANA-TarBase v9

Targets supported by HITS-CLIP (6):
Rack1, Topors, Cltc, Atg16l1, Plagl2, Epas1
